Organism: Candida tropicalis MYA-3404
Source: Gene Ontology annotations
Aspect: biological process
Evidence codes: IEA electronic annotation

Genes annotated directly (2):
- SEF1 (Sef1p): acts upstream of or within, IEA
- CTRG_05560 (MCT family MFS transporter): acts upstream of or within, IEA

GO term: riboflavin transport
The directed movement of riboflavin into, out of or within a cell, or between cells, by means of some agent such as a transporter or pore. Riboflavin (vitamin B2) is a water-soluble B-complex vitamin, converted in the cell to FMN and FAD, cofactors required for the function of flavoproteins.
Identifier: GO:0032218
Parent terms: is a vitamin transport; is a nitrogen compound transport
